# determination of left/right asymmetry in nervous system

Organism: Homo sapiens
Source: Gene Ontology annotations
Aspect: biological process
Evidence codes: IEA electronic annotation

The establishment of the nervous system with respect to the left and right halves.

Genes annotated directly (1):
- ZIC3 (Zic family zinc finger 3): involved in, IEA

Identifier: GO:0035545
Parent terms: is a determination of left/right symmetry; part of nervous system development
